# Ocular melanoma

Organism: Homo sapiens
Source: Enrichr library Rare Diseases GeneRIF ARCHS4 Predictions
Set type: genes associated with a disease
Resource: https://www.ncbi.nlm.nih.gov/gene/about-generif

Genes (200):
ABL1, AC090094.1, ACTN1, ACTN4, ADAM9, ADGRA2, ADIPOR2, ANKRD52, ANLN, ANO6, ANXA2, ANXA5, ARCN1, ARSJ, ASPH, ATL3, ATP2B4, BACE2, BLTP2, BMP1, BPNT2, CABLES1, CALD1, CALU, CANX,
CAPN2, CAV1, CAVIN1, CCND1, CD109, CD151, CD44, CD59, CD63, CDC42BPB, CDK2, CHPF2, CKAP4, CLIC4, CLMP, CLTC, COL12A1, COL16A1, COL5A1, COL6A1, COL6A2, COL6A3, COLGALT1, CRIM1, CRTAP,
CSPG4, CTHRC1, CTNNA1, CTNNB1, CYTH3, DAB2, DCT, DDR2, DNAJC13, EFEMP2, EHD2, EIF4G1, EMILIN1, EPS8, ETF1, EVC, EXOC3, EXT1, EXT2, FAM114A1, FAM120A, FBN1, FKBP10, FKBP9, FLNA,
FN1, FNDC3B, FRMD6, FSTL1, GALNT2, GANAB, GNG12, GNS, GPR143, HDLBP, HEG1, IPO7, ITGAV, ITGB1, ITGB5, ITPRIPL2, KANK2, KDELR2, KDELR3, KIF13A, KIRREL1, LAMA4, LAMB1, LAMB2, LAMC1,
LGALS1, LIMA1, LMNA, LOX, LOXL2, LRRC59, LTBP2, MARVELD1, MITF, MLANA, MMP14, MMP2, MPRIP, MRC2, MXRA8, MYH9, MYO1B, MYO1C, MYOF, NDST1, NEK7, NFE2L1, NIBAN2, NID1, NOMO1,
NOTCH2, NPLOC4, NT5E, OSMR, P4HB, PALM2AKAP2, PARVA, PCOLCE, PDGFRB, PHACTR1, PIEZO1, PKM, PLOD1, PLOD3, PMEL, PMP22, POFUT1, PPIC, PRRX1, PTPN11, PTPN14, PTTG1IP, PXDC1, RAB11FIP5, RAD23B,
RAI14, RCN3, RHOC, SCARF2, SEC61A1, SEPTIN10, SERPINH1, SETD7, SH3BP4, SH3PXD2A, SHC1, SLC12A4, SLC24A5, SLC38A2, SLC39A7, SLC45A2, SLC4A2, SMTN, SNAI2, SNX33, SNX9, SPCS3, SRPX, SSR3, SURF4,
SYDE1, TEAD1, TFAP2A, TIMP2, TM9SF3, TNFRSF12A, TNS3, TPM4, TRAM1, TRAM2, TRIO, TRIP12, TUBB6, TWF1, TWSG1, TYR, TYRP1, UAP1, UBE3C, VASN, VCL, WDR1, YAP1, ZDHHC5, ZFP91
